Organism: Homo sapiens
Source: ChEA3 tissue library, skin
Content: genes co-expressed with the factor in samples of this tissue

Co-expressed genes (300):
MMP17, SFTPC, ST3GAL4, MFSD12, HMG20B, TMCC2, TNFRSF14, CYB561A3, CYGB, CITED1, SOX10, CABLES1, CLCN7, DIPK1C, SSTR4, AMDHD2, TEKTIP1, WDR81, HRH2, IL17D, GMPR, FAM53B, VSTM2B, CTSF, MLPH,
CCL3, NAGLU, CORO7, MRPL44, PPP1R37, NHLRC4, LGI3, MICAL1, BMF, TBC1D16, UAP1L1, TTYH2, RP11-240G22.1, KCNAB2, GPAT4, TBX2, PSD2, TYRP1, TRIM63, CYP27A1, MAP3K11, SLC5A10, CRYL1, MLANA, RP11-28B23.1,
PNMA6A, SLC12A7, SLC1A4, FBLL1, DPP7, RTN2, FBXW5, RAB32, PLOD3, C8G, CTSD, TPCN2, VAT1, GPR143, TMEM140, LZTS1, LGALS3BP, GLMP, SLC4A2, SLC6A8, PARP10, C19orf12, C1QTNF5, FOXD3, ATP10A,
PIR, RPS6KA2, TSC22D4, PEPD, TMEM240, PCDHGC3, ABR, ABCD1, TTYH3, BAHCC1, OCA2, RP11-403P17.5, HPCAL1, SLC23A2, MTMR9LP, EPHX1, CEMP1, TBC1D7, CAPN3, PLEKHM2, LLPAC-136A2.1, RENBP, RNPEPL1, ACADS, NINJ1,
RUNX3, HSF4, HOXD1, P2RX7, LRP3, MXD4, LGALS3, HACL2, AP5Z1, PLP1, KIAA0930, OR7C1, GJA3, HEXA, RPP25, PNMA8B, GYPC, USF2, ACCSL, TAMALIN, PIK3CD, SNX8, VEGFB, HPS1, TRPV2,
LZTS2, RTN4RL1, ABTB1, CNPPD1, CLEC11A, PPP1R12C, QPRT, AKT1, TNFSF12, AGPAT2, ITPK1, CORO1B, CCDC154, CYP2U1, VGLL4, INF2, C1orf216, SLC37A1, SCARB1, AP5B1, RASGEF1C, FLYWCH1, GHDC, TUBB4A, SERPINF1,
ITPKB, PALM, PGAP6, TPP1, PPP2R5B, NAPA, UNC93B1, TMEM215, TYR, DIRAS1, FAM167B, ARPC1B, PCDHGA12, SGK1, TRIB2, IRF4, TSPAN10, OSGIN1, RAB27A, CTSA, DYRK1B, MIMS2, SEPTIN9, ASB2, SLC7A8,
CFAP61, BCL2A1, BRI3, FNDC10, HS1BP3, NSG1, PRXL2B, CRTAP, PBXIP1, RP11-494O16.3, SELENON, SCARF2, SORBS3, USP35, EMC10, CDIPT, MYO9B, KRTAP21-1, NRTN, PSAP, GRINA, SIRPA, PLXNB1, STARD3, TMEM198,
APBB1, LRRC39, SLC18B1, ZFYVE27, PTTG1IP, CTSZ, TPRN, PMEL, SHFL, AC018755.16, PELI3, STXBP1, OGFR, CCN3, GYS1, FGF17, PNMA3, CRTC1, ARSA, BAIAP2L2, GIPC3, DGKQ, CYBA, SYDE1, MGAT4B,
DAAM2, ANXA6, TDRD7, CD81, SRRM3, FAM222A, CDK2, PLEKHO2, RETSAT, MBP, C16orf86, PIGQ, BACE2, EML3, KIT, MAP3K10, CENPB, TOM1, ZBTB42, TMEM121, C11orf96, MADCAM1, ZNF358, NUCB1, ZDHHC1,
GPR137B, CRACD, TP53I13, PAX3, RAB3IL1, C10orf90, RP11-160N1.8, VPS18, MCRIP1, HDAC5, FOXO4, IQCE, GRN, RIN3, TSPAN4, IP6K1, SLC71A2, SFXN3, CIC, DBNDD1, AC087499.4, MTSS2, EGLN2, THRA, CTDSP1,
MEGF8, TIMP2, ACP5, ZBTB47, FERMT3, RAB1B, HRK, HMOX1, MCF2L, BHLHE41, TFAP2E, RABL6, MAP2K2, CUEDC1, MMP14, MGRN1, FZD9, PKN1, GSDMD, ASAH1, ELFN1, SLC39A13, KCNIP3, SRPX, FCRLA

Transcription factor: MSC (musculin)
